GO0005523 tropomyosin binding
Homo sapiens, miEAA, miRWalk GO mature

microRNAs (20):
hsa-miR-149-5p, hsa-miR-145-5p, hsa-miR-7-5p, hsa-miR-375-3p, hsa-miR-21-5p, hsa-miR-15a-5p, hsa-miR-128-3p, hsa-miR-28-5p, hsa-miR-16-5p, hsa-miR-1-3p, hsa-miR-155-5p, hsa-miR-124-3p, hsa-miR-34a-5p, hsa-miR-652-3p, hsa-miR-122-5p, hsa-miR-106b-5p, hsa-miR-505-3p, hsa-miR-125b-5p, hsa-miR-335-5p, hsa-miR-484
